Organism: Homo sapiens
Source: Harmonizome dataset GO Cellular Component Annotations
Set type: cellular component
Association: gene-cellular component associations from curated gene annotations
Measurement: association by literature curation

Genes (55):
- CENPA (centromere protein A)
- H1-0 (H1.0 linker histone)
- H1-1 (H1.1 linker histone, cluster member)
- H1-10 (H1.10 linker histone)
- H1-2 (H1.2 linker histone, cluster member)
- H1-3 (H1.3 linker histone, cluster member)
- H1-4 (H1.4 linker histone, cluster member)
- H1-5 (H1.5 linker histone, cluster member)
- H1-6 (H1.6 linker histone, cluster member)
- H1-8 (H1.8 linker histone)
- H2AB1 (H2A.B variant histone 1)
- H2AC1 (H2A clustered histone 1)
- H2AC12 (H2A clustered histone 12)
- H2AC14 (H2A clustered histone 14)
- H2AC20 (H2A clustered histone 20)
- H2AC21 (H2A clustered histone 21)
- H2AC25 (H2A clustered histone 25)
- H2AC6 (H2A clustered histone 6)
- H2AC7 (H2A clustered histone 7)
- H2AJ (H2A.J histone)
- H2AX (H2A.X variant histone)
- H2AZ1 (H2A.Z variant histone 1)
- H2AZ2 (H2A.Z variant histone 2)
- H2BC1 (H2B clustered histone 1)
- H2BC11 (H2B clustered histone 11)
- H2BC12 (H2B clustered histone 12)
- H2BC13 (H2B clustered histone 13)
- H2BC14 (H2B clustered histone 14)
- H2BC15 (H2B clustered histone 15)
- H2BC17 (H2B clustered histone 17)
- H2BC18 (H2B clustered histone 18)
- H2BC21 (H2B clustered histone 21)
- H2BC26 (H2B clustered histone 26)
- H2BC3 (H2B clustered histone 3)
- H2BC5 (H2B clustered histone 5)
- H2BC9 (H2B clustered histone 9)
- H2BW1 (H2B.W histone 1)
- H2BW2 (H2B.W histone 2)
- H3-4 (H3.4 histone, cluster member)
- H3-5 (H3.5 histone)
- H4C7 (H4 clustered histone 7)
- HP1BP3 (heterochromatin protein 1 binding protein 3)
- IRF4 (interferon regulatory factor 4)
- KAT6A (lysine acetyltransferase 6A)
- KAT6B (lysine acetyltransferase 6B)
- LOC102724334 (histone H2B type F-S-like)
- MACROH2A1 (macroH2A.1 histone)
- MACROH2A2 (macroH2A.2 histone)
- MPHOSPH8 (M-phase phosphoprotein 8)
- PRM1 (protamine 1)
- PRM2 (protamine 2)
- SHPRH (SNF2 histone linker PHD RING helicase)
- TCF3 (transcription factor 3)
- TNP1 (transition protein 1)
- TNP2 (transition protein 2)

Gene set: nucleosome
A complex comprised of DNA wound around a multisubunit core and associated proteins, which forms the primary packing unit of DNA into higher order structures. (Gene Ontology, GO_0000786)
Link: http://amigo.geneontology.org/amigo/term/GO:0000786
